# NONMMUG034792

Organism: Mus musculus
Source: miEAA, NPInter mature

microRNAs (6):
mmu-miR-25-3p, mmu-miR-92a-3p, mmu-miR-367-3p, mmu-miR-363-3p, mmu-miR-32-5p, mmu-miR-92b-3p
